# asparaginase activity

Organism: Caenorhabditis elegans
Source: Gene Ontology annotations
Aspect: molecular function
Evidence codes: IBA biological aspect of ancestor; IEA electronic annotation

Catalysis of the reaction: L-asparagine + H2O = L-aspartate + NH4+.

Genes annotated directly (1):
- C27A7.5 (ANK_REP_REGION domain-containing protein;asparaginase): enables, IEA; IBA

Identifier: GO:0004067
Parent terms: is a amidase activity
